Set: KMS-26
Species: Homo sapiens
Database: Harmonizome dataset Klijn et al., Nat. Biotechnol., 2015 Cell Line Gene Expression Profiles
Description: cell line derived from haematopoietic_and_lymphoid_tissue (Cancer Cell Line Encyclopedia)
Set type: cell line
Association: gene-cell line associations by differential expression of gene across cell lines
Measurement: gene expression by RNA-seq

High expression (1640):
PHAX, SH3GLB2, LOC100289230, KMT2E-AS1, HBS1L, MIR4453HG, ZNF436-AS1, PIGL, ZEB1-AS1, DYNLT2, C11orf71, TTC28-AS1, TPST2, LOC100630918, DPH5, SNX18, CEP83-DT, LINC00938, LINC01144, NTAN1, MIR4453, RBM45, LINC01560, MIR210HG, ALKBH5,
RCCD1, GTSE1-DT, NCOR1, LOC100293704, VPS35L, TOLLIP-DT, SNORD103A, LOC400927, SCOC-AS1, LOC283693, LINC01089, SMAD7, ZNRF2P2, LOC100272217, INTS6-AS1, LINC00115, LOC100289361, TET1, C2CD5, KDM3A, MBD1, PTP4A3, LOC100270804, TUBGCP6, FLCN,
SREBF2, COPS3, LOC100287015, P4HA1, CMC2, HK2, ZNF624, ANKZF1, IRF2BPL, LINC01431, LOC554206, TRAM1, LEKR1, CXXC1, PHF7, MTFP1, LOC100506379, ASB7, DEPTOR, LOC100507283, CCDC117, FLVCR1-DT, LOC642423, INPP4A, IQSEC1,
PCAT6, OTUD5, SPATA24, LOC100129781, GOLGA2P7, WDR88, SLC25A6, CEP128, BTN2A2, EOLA2-DT, LOC440300, ODAD1, PITPNC1, BAK1, CNNM2, KLLN, WDR24, TFIP11, BFSP2, VPS37B, CHKB-CPT1B, SPAG4, CASP8, FOXO3, PRR34-AS1,
CPT1B, LOC100147773, PDE4A, POLL, TERF2IP, SPATA32, REP15, SSBP2, FBH1, PHF19, RBBP6, BTG2, UBE2E1, DNAJC3-DT, PPP6R2, SYCE1L, MXI1, PRR14L, ILF3-DT, LOC100506235, SRRD, STS, WHRN, TERT, LRP2BP,
SPEN-AS1, OLMALINC, POLI, PIM3, DPY19L2P3, MAP1LC3B2, STBD1, TMEM116, SLX4, PTEN, PIK3C3, CFAP53, CDV3, MFSD11, LOC100129033, SEPSECS-DT, SREBF1, PRR34, VOPP1, YPEL3, PDE3B, MAN1A1, UBE2E2, GID4, TCF25,
KLF2, FRAT2, RECQL, SDHAP2, GDAP2, TRIB1, DEPDC5, MAZ, PIAS2, LOC100129917, FBXO46, ASH1L-AS1, MIR4639, LOC100507395, TOP3A, H2BC20P, DRG2, CASP10, LINC00652, MDH1, TUG1, PIM2, LOC100652894, TSGA10, SUB1,
LOC100507554, HDAC5, ZNF318, C18orf54, SAP30, SEC31B, LOC100128077, FAM162A, MTMR10, MED13L, CHKB, LINS1, FAM87B, RBBP5, SBF1, PIGV, ZBTB22, FGFR1OP2, ADA, ZNF252P-AS1, ACBD4, MBTPS1, PATL2, LINC01521, COA5,
ANXA2R, LINC00339, FAM47E-STBD1, PRORSD1P, GGA2, LOC389247, GTF2A1, LOC644656, PFKFB1, RALY, ERMARD, NFU1, CTAGE7P, MYLIP, ADM, ACAD10, BMP6, MINPP1, LOC730101, NHLRC4, LOC730183, FANCI, PPP1R15B, UBALD2, SLC30A7,
ATPAF2, MTHFSD, BNIP3L, NUDT7, ANKRD37, ZBTB26, NECAP2, TXNDC5, LOC100507599, TICRR, SHMT1, EID2B, LINC00235, RSPH4A, LOC100507670, OTUD1, PSME3IP1, PDPK1, MIF, MIF-AS1, IGF2R, TCF4, LIME1, B9D1, CMAS,
ETNK1, ITM2C, SEC22B, E2F2, HDAC6, SNHG20, C1orf21, HECW2, ZNF646, ARID5A, LINC00663, KBTBD3, GABPB1-IT1, PYROXD1, JUND, INSIG1, CPAP, TOB1-AS1, THUMPD3-AS1, PLCL2, LOC100288842, ZBTB38, SELPLG, HEATR5B, MTMR3,
LRRK1, FAM86B3P, H2AC15, PABIR1, NGLY1, KLF13, ZSWIM7, ASMTL-AS1, SNHG21, MON1B, TNRC6A, GDF9, TMEM187, KIAA2013, URB1-DT, ALKBH6, TRIM52, PTK2B, KDM4B, GPLD1, TBC1D3, RARA, LOC100289495, C15orf40, IER2,
CCDC91, GOLT1B, NCKIPSD, TP53INP1, HDAC10, CHST12, DNAH6, CORO7, ANKRA2, CORO7-PAM16, TAF1C, STPG3, COQ9, SNORD58B, ALDOC, MIR570, IZUMO4, ELAC1, ATP6V1G2, ANKRD16, PEX39, WDR7, LOC100505932, ALDOA, FLJ37035,
LIMD1, LARGE1, SEPHS1, ZNF653, LOC646471, SOCS2, PLD6, STARD9, POLG, TMEM107, MYO1H, PRKAR2A-AS1, ZNF174, SDHAP1, ZBED4, DIPK2A, HCG27, HDHD2, AUH, LOC100132272, INTS13, PIK3IP1, ZNF580, CCDC150, ZCWPW2,
LOC283887, PAN3-AS1, ABCB9, SRBD1, EPCIP-AS1, GHDC, FOXN3-AS1, TRAPPC6A, MDM4, CABIN1, LOC653712, SCAND2P, LIMD1-AS1, VPS13A-AS1, FOXO4, MBD2, NFIL3, CENPN, GPI, ZNF775, PANK4, RAB4B, CALCOCO1, LINC01530, ANKRD23,
PEBP1, PPP1R3E, SLC35E2B, ELF2, TTC19, FMNL1, DEPP1, THAP8, PDK1, C20orf144, SELENOO, MIR4750, STPG3-AS1, LOC100507291, NUP210, TXNIP, USP28, PRR14, CLK3, MIR641, TIPARP-AS1, SRRM2-AS1, NXT2, CLEC16A, HSDL1,
ZNRD2-DT, FBXO42, DRC3, PIGN, ENO1-AS1, LYSMD4, PNRC1, TBC1D25, WDTC1, SNORD59B, MIR570HG, TRABD, LNPK, BLOC1S5-TXNDC5, SWT1, THUMPD1, POLR1HASP, LOC283038, EPN2, VMP1, PGK1, WDR3, LDLRAP1, METTL25B, RAB36,
NR2F2, LOC100507053, ZNF75D, ZNF22-AS1, ARRDC1-AS1, GNG7, RAD51-AS1, TBC1D17, MYBPC2, RTTN, MIRLET7BHG, PRDM10-DT, WDR54, SMG7-AS1, H1-10, GPATCH11, MAPK7, LOC286437, MARCHF2, CCDC61, GABPB1-AS1, ZKSCAN3, CFAP70, ATP2A1, FLJ38717,
LOC100508329, CCNF, NSD2, TMCC3, CIAO3, UTP3, PROB1, FRMD6-AS1, LINC00963, RASSF4, FRAT1, LOC100652972, CASP7, LOC100506753, NDUFB8, VWA7, CHD2, BMF, LINC01003, FER1L4, ERGIC2, ASB16-AS1, DOT1L, CLYBL, CRBN,
TMEM186, ABCA7, CCNL1, SCAMP1-AS1, LRRIQ3, POFUT4, BTN2A3P, HMBOX1, ZNF37BP, UQCRC2, MST1P2, MT-TM, IER3IP1, VPS33B, ZNF292, CCT6B, PFKFB4, HOMER3, ERICH6, KRAS, ZNF407, LOC256880, SLC35E2A, TMEM218, PRPSAP2,
LINC01126, ALG12, SGO2, DDX17, ATMIN, MIR1281, ZNF674-AS1, ZNF852, ZNF524, SNORD59A, LINC01816, CBX7, FBXL8, LDHB, CUTC, FOSB, C19orf73, PIP4K2A, TAPBPL, AKAP3, ANKRD34A, MED9, TTC32, ZNF276, MIR4793,
SSR4P1, ASMTL, H2AC20, LOC100507501, RNPC3, UFSP2, GEMIN2P2, KLHL31, SLC25A53, TIMM21, MYH11, ATP5F1A, BMP8B, FBXO48, MRPL53, ZMAT5, CNNM3-DT, MIAT, UBE2J1, LOC100506804, MATN1-AS1, JAK3, SNX25, FGFR3, CKMT2-AS1,
KAT8, LINC00539, PBXIP1, MTRF1L, MIR647, GMDS-DT, DICER1-AS1, RSPRY1, MIEF2, EIF4ENIF1, ATP8B2, MTND2P28, C8orf44, SCARNA16, LOC100506634, MT-TD, ERVK13-1, LOC100288069, LOC440434, ELMOD2, MT-TL1, BMS1P4, CLUHP3, MIR4722, CARF,
BTN3A2, PAN2, SFI1, GEMIN7, SMG1P5, PITPNB, NOXRED1, C6orf120, PGAM1, GBF1, GTF3C1, LOC286190, GOLGA8A, UNC50, SF3B1, ING2, LOC399900, TMEM175, RPSA2, SPSB3, KLHL36, ZNF500, LOC100507217, TMEM143, H1-10-AS1,
ZNF688, TNFAIP3, GOLM2, TBX6, TTLL3, ANGEL2, GOLGA8B, TBX10, SDHA, TUT7, KRABD5, ETAA1, LINC01004, PLA2G6, GPT, TYK2, ASCC2, NPHP4, ITGB7, ZNF592, EDEM1, TRIM72, ERCC4, SPAG17, HEMK1,
PPP3CA-DT, PAQR6, AGBL3, XBP1, POLR3GL, BTBD1, LOC729603, IDH1-AS1, MMUT, BCKDK, LOC100289098, DTL, LOC100288162, NPPA, PPP3CC, LOC100131655, VPS13A, ELF1, FOXN3, GGN, GJA9, FOXD2-AS1, HSDL2-AS1, TMEM161B-DT, MIR4258,
FOS, SGO1, HDDC3, ZNF830, RNF138P1, EML6, FBXL19-AS1, TXNDC11, ACTL10, MIR3153, LOC100289511, PRC1, C12orf76, GMEB1, CHKB-DT, ATXN7L3, EIF3J-DT, ZNF213-AS1, FMO4, SKA1, LOC100287049, DENND10, LOC646762, UBAC2-AS1, LOC642361,
MSL2, SLC25A36, MALINC1, HIRIP3, HMGA1P4, ASB16, COPE, LOC100507306, CCDC62, DDX12P, TOPBP1, INO80B-WBP1, HYCC1, KAT6B, HECTD4, ZDBF2, TRAF1, DNAJC28, CYTOR, C1orf74, ACTMAP, SLC25A42, LOC729088, MAP3K14-AS1, MIR4687,
PTGR3, PIF1, LOC100507131, NPPA-AS1, ERICH1, TAB1, HSD17B8, TCP11L2, TIAL1, ZNF596, ZNF764, CUL9, TCEANC, WASHC3, LOC100289580, MKI67, TTLL13, EFL1, SNORD35A, TEC, PIEZO1, NPHP3-AS1, PIM1, ERI2, GABARAPL2,
TTC41P, TBC1D10B, EZH1, KIAA0040, DNAJC27-AS1, LOC90834, TEKT4P2, CELSR1, LOC153684, PDK2, LOC100507250, METTL23, ACYP2, ZNF217, LRRC28, PLPP6, MTFR1L, SEL1L, SCAND1, MT-TA, BCAN, SYNE3, ARGLU1, SLCO3A1, SRRM2,
LPIN1, SULT1A3, PJVK, ATF6B, MT-TF, DNAI7, H2AC17, TMOD1, XRN1, MT-TC, CPEB3, CHSY1, NIT1, RBL2, RAB30-DT, LOC100507412, HSPA13, SNORD68, LOC81691, CPEB4, MYO15A, LOC100505771, HLA-J, SWSAP1, SP3,
PPFIA4, DNAJC4, MT-TY, MOB3A, DGKH, CCDC88C, MT-TS1, CEP44, PPP3CB, ANKRD12, PET100, ZSCAN32, DERL3, MIR1307, MIR600HG, PPOX, LOC100288798, GLCCI1, KNTC1, BCOR, STK17B, PQBP1, MIR4743, UBL7-DT, NUDT2,
DYM, ACO2, NPIPB11, KCTD18, NEAT1, TEX22, ZFP36, TPI1P2, WDPCP, ENTPD3-AS1, HES6, AGGF1, PRDM1, IFT27, GPR179, PHF10, MED18, TXNL1, PAIP2B, AMY2B, LOC100506472, SAPCD1, ADCY10P1, MPI, LACTB2,
EOLA1-DT, PDIK1L, SEPTIN6, GUSBP11, MYLK-AS1, C4A, HAGH, C4B_2, C2CD2L, ST6GALNAC4, CLPTM1L, BCL9, CCDC7, CHST15, MT-TT, C4B, VMAC, ORMDL3, MIRLET7D, TAPBP, ATF2, LYSMD3, ATP13A1, CDIPT, LIG3,
RUMY4, PJA2, MPRIP, AGBL2, WASH3P, FLT3LG, RAB11B-AS1, ARSA, CDNF, TECTA, AGAP5, EP400P1, AKAP8L, WBP1, LOC143188, ALG1L2, BLOC1S3, RUSF1, TMUB2, MMS19, NDST2, SEC14L1, RFLNB, SNORD118, LOC100653247,
PRADC1, GMPPA, COL4A4, ACSF3, RCOR3, FAHD2A, SFSWAP, ZNF808, FTX, ANKRD36B, LOC100507346, PARGP1, HP1BP3, TRPV2, ZNF22, FAM120B, MED21, ANAPC2, MATN1, ZNF575, ETV2, PRO0611, RRAGB, IFI27L1, NOPCHAP1,
CREG1, CCDC134, INSIG2, RNASEL, NRCAM, C10orf95, LINC00467, MRPS14, SMAD4, SLC25A25, POMK, RHBDL1, MFSD6, ETFRF1, ZNF76, CYP2D7, ERCC6L2-AS1, AGK, RBM33, CBY3, ZNF267, SNORD36C, PLEKHM1P1, MIR4712, ITGB1BP2,
PLAG1, SLX1A-SULT1A3, SDCBP2-AS1, FBXO25, LYSMD1, ARAF, MARF1, NRSN2-AS1, INO80E, IRF2, HEXIM2, MIR877, ZNF407-AS1, USP10, PIGM, HTATSF1P2, ORAI3, LCT, METTL26, ZNF2, ARHGEF9, PTCH1, ZC3H12B, LOC100506459, MYLK,
ZC3H11A, DENND4B, TENT5C, TET2, FKBP8, TSTD3P, FBRS, XPO6, MYH7B, DUSP22, RSRP1, ATG9A, LOC730098, POC5, SETD1A, OGA, STIM1, SMG1P3, RNF113A, FAM151B, SEC24C, TRAM2-AS1, MEX3C, SCML1, AHSA2P,
ADHFE1, LOC100131564, CELSR3, HINFP, MITD1, SRSF2, KDM7A, CDIP1, PRC1-AS1, CEP350, LOC100506127, SEC11A, DUSP28, SLC7A5P2, FAM216A, MED16, MAPK8IP3, ETFBKMT, TPR, CLHC1, BTAF1, LOC728743, NNT-AS1, KMT2E, ADD3-AS1,
MCRIP2, WASHC2C, BLM, MAP2K7, NOAZFP, ALG10, ANKRD49, RPL17-C18orf32, MALAT1, LENG8, RRAGD, FGFBP3, UFL1, SMAD2, GANC, SNORD36B, CHFR, CNBD2, KIAA1958, ICAM5, TTC31, AMPD1, PPP1R10, FEM1B, NARF-IT1,
UQCRBP1, MAP3K10, PHF12, ALG10B, DZIP3, PNLDC1, UQCR10, NUF2, LOC100335030, C18orf32, AGER, BRD1, CYBC1, SSBP3, TMPO-AS1, TPP2, NIF3L1, RAPGEF1, FAM117A, SMC4, C4orf46, ARHGAP19-SLIT1, MST1, MIR1254-1, CLK2,
DCAF8, RHPN1, RHOT2, FLJ37201, USP30, TRIM52-AS1, LOC113230, CDKN1B, AKAP17A, ATP9B, MT-TE, PSPN, LOC100652768, NAALADL1, CLASP2, ZSCAN16, ALKBH7, GUSBP2, YY1AP1, PAQR4, INO80B, MCEE, YWHAH-AS1, MZF1, MYOM1,
GPANK1, SHPRH, PALB2, KIF22, HCFC1R1, GUCD1, SLC5A2, VWA8, KAT2B, B4GALT3, ALDH5A1, ZNF558, CROCC, DERL1, ANKRD39, EDEM3, VGLL4, RNFT2, PRKD3, CABLES1, LCORL, MOGS, MIR4442, ZFTRAF1, PINX1,
SRSF5, MIR600, MBNL1, JMY, CMIP, FBXO15, PLEKHH3, SLC2A11, SNHG19, LOC648987, CUTALP, LOC654841, PEX19, SCART1, CFAP119, HDAC7, ARHGAP45, DST, OGT, ABHD17A, KDM4C, ZNF24, GTPBP2, CNNM3, COQ5,
SP2, GRSF1, LOC100507002, CLEC4A, LINC01311, GUSBP4, ZNF19, SPCS3, EEF2KMT, ARHGAP30, TMEM259, TMEM81, EIF2AK3, MSH5-SAPCD1, PRIMPOL, MIGA2, LINC00526, EOLA1, C1D, TTC14, HLA-L, RGL4, COL4A3, ABHD16B, TMEM232,
NCOA6, MIR639, PRPF18, IFT80, PNISR, SOS1, MGC15705, MANEA, PHKG2, LENG9, CHEK2, UBA3, TMEM225B, HCFC1, NNT, HEXD, SNORD58C, PIN1, KIFC1, BCKDHA, RBM6, APBA3, LOC100506551, MSH5, WAS,
SMCR8, ARID1A, MIR186, SH2D3C, P4HTM, SCARB2, TEX14, FBXO41, SIDT2, GPATCH8, GOLGB1, TPI1, ZSCAN16-AS1, PAXIP1-DT, H2AC11, ZNF438, SECISBP2, SPARCL1, LGMN, RABGAP1L, WBP1L, USP21, TSHZ1, SEC24A, FBXL9P,
BRWD3, MCPH1, MT-TQ, KBTBD8, SLC25A12, LRRC14, N4BP2L2-IT2, FAM229A, ZNF747, LOC401320, FLYWCH1, NT5M, CBX3P2, SLC4A1, FBXW4P1, DUSP18, ANKDD1A, GPBP1, ZNF557, ARL6IP5, CLDND2, ITPR2, LINC00999, SELENOT, RPL17,
GMFG, RLF, RAB11B, BACH2, PRSS53, USP7, LOC646903, HACL1, SPPL2B, EP300, CTDP1, ARRDC3, ZFC3H1, PLK1, ITGB3BP, SMARCB1, PLEKHM3, KDM7A-DT, RSPO1, MACO1, RAPGEF6, BOD1L1, PLXNC1, GCNA, MIR7-1,
ZNF296, RBM12B-AS1, DAPK1, SUN2, ZC3H10, RAF1, SLC35B3, IFNAR1, TBP, LOC285819, TOR2A, ETFDH, MEI1, MAU2, NKPD1, PUM2, VTI1A, NARF, LOC400099, STK16, GABBR1, METTL22, LOC202181, RPS15A, SLC2A1-DT,
BMP8A, CBLN3, FUT8-AS1, VASH2, GADD45B, OXSM, MT-TN, SUGP2, GPR155, H3C2, MSS51, ZNF34, PABIR3, ZC3H4, TIMM29, DAZAP1, NECAB3, EGR1, TOM1, PCP2, TZMP1, TMEM50A, TIA1, THOC6, DLEU2L,
BTN3A1, MDP1, TSSK3, IKZF5, FAM156A, KIDINS220, ATP11B, DNMT3B, DDT, ZNF451, DET1, CCNB3, LOC100289561, ELL2, RNF103, TSSK6, TNKS2, YOD1, OSER1-DT, LINC00910, GFM2, RASGRP3, RBM26-AS1, SNORD49B, HMGB2,
SMG1P1, DDTL, GATD3, DLEU2, ZNF286A, LMBR1L, TRADD, ZBTB3, MIR4685, LOC401052, KATNAL2, ATF6, LOC155060, GSDMB, ZNF768, SCLT1, SNAPC3, LOC646719, MSANTD4, UBA5, NME3, LAGE3P1, TBC1D31, ANKRD24, VRK3,
SCARNA9, EML2-AS1, BORCS8, CFAP96, MIR4751, NDUFA1, GBE1, SH2B2, N4BP2L1, SAXO2, PPP1CC, MTRNR2L1, PSMB8-AS1, RPL23P8, SPG7, CEND1, PPP4R1L, TDG, UCN, CUEDC2, LMAN1, PHIP, IL4I1, CLASRP, KANSL1L,
CYFIP2, PHKA2, ATF5, ZKSCAN8, SEC11C, LOC732360, EIF3CL, UQCC6, HCG18, ISCU, MYADML2, HAPSTR1, RGS14, NMRK1, POLQ, ZBTB40, LOC100506538, RNF40, GNG3, DCAF6, TTC7A, SLC23A1, CBFA2T2, LUC7L3, CCDC78,
BICRAL, TMEM254-AS1, SYVN1, RAMAC, FICD, LOC100133331, NUDT18, SNORA81, AK4, PAOX, CDK14, MIR4720, ABCA15P, TRNAU1AP, KCNAB2, ZNF182, ZKSCAN4, MIR1248, APOBEC3D, PPP1R26-AS1, ATG4A, TMEM229B, CIC, GIPR, HOMER2,
MIR573, MT-TI, CCDC39, NBAS, PCF11, SNORA50A, HSF4, HIF1AN, TMCC2, SPIN2B, LIG4, HNRNPA3P1, RXRB, GON4L, PAPOLG, SH2B1, PTGER4, COLQ, PLOD1, AGTPBP1, NAA80, NEK2, C10orf95-AS1, NAGPA-AS1, ABCB6,
TCF3, PNPLA7, LINC01347, MYB, ZNF101, USP30-AS1, CRYBB2P1, ZNF546, DHPS, LRRCC1, ARLN, AANAT, HP11026, GGACT, KATNIP, NODAL, S1PR2, C2orf68, FGD3, DCAF16, SLC25A14, SNORA84, LOC100506302, LOC143666, NEK1,
LRRC46, SRP14-DT, TNFAIP8, GNA13, MT-TS2, UBALD1, MPND, CMA1, EPB41, UPRT, SLX4IP, HIVEP1, DHRS4L1, ARID3A, OCLM, TBX19, NOMO1, RFX1, H4C5, GAPDHS, CACTIN-AS1, ZBTB37, MSI2, LOC100130428, LDB1,
TUBB1, MIR3651, PIPOX, WDR31, FAM47E, EFNA4, ZNF248, FBXO24, CSNK1G2, FBXL20, NHLH1, CCDC88B, KIF11, WDR27, TRAPPC11, WDR5B, RB1, MATCAP1, LOC100294362, CATSPERD, KIF21B, C6orf163, FBXW8, SPATA7, BOLA2B,
PMVK, TMEM8B, SNORD14C, CRYGS, KANSL1-AS1, MT-ND5, ARHGAP33, LINC03040, ZAN, H1-4, ERCC5, LOC100505564, SUFU, VPS39, CHTF18, ARID1B, MASP2, GMCL1, CLCN6, ARHGAP19, ATAD3C, CRELD1, LRRC24, SLC37A4, TMEM101,
HAUS1, ASPHD2, SRF, BBS10, CLPP, SNORD58A, MIR4315-2, WDR90, CCDC82, B3GNT2, ATP6AP1L, C6orf136, SNORD65, MBNL1-AS1, HELZ, LOC339666, COX7C, ARID2, USP49, LINC01128, PHKA2-AS1, ADD3, OGFOD2, CENPQ, DPCD,
RPL18A, TSTD2, C16orf86, ZNF84, FBXL3, RALGPS1, STXBP2, NDUFA7, GREB1, MIR324, GCDH, LOC100287329, POLN, TFEB, FBXO7, INVS, LOC100134368, MIR636, UBE4A, PPIL3, H3C10, ARID3B, TMEM161B, RABAC1, APOBEC2,
PFKP, LINC01023, ARRDC3-AS1, MEX3B, TMEM198B, NSUN6, DNM1P35, TECR, HPS4, CTDSP2, NCAPH2, ACAP3, LOC642846, ABHD17B, ZNF211, TIFA, ARHGEF2, SMC5-DT, CABP7, ZMYM3, GTPBP1, ARMCX3-AS1, DNAAF1, LDHAL6A, C2orf92,
ANKRD31, RAC2, UBB, SNHG29, CHAD, RRM2, TRPT1, NDUFB3, ZBTB32, HAUS5, NIPSNAP1, ID2, RNF32, RNF123, LINC00987
